# chlorphenamine

Organism: Homo sapiens
Source: DrugCentral

Targets (14):
- CYP2D6 (cytochrome P450 family 2 subfamily D member 6 (gene/pseudogene)): pKi 4.967; enzyme
- HRH1 (histamine receptor H1): antagonist; mechanism of action; pKi 8.15; gpcr
- HRH4 (histamine receptor H4): pKi 6.67; gpcr
- HTR2B (5-hydroxytryptamine receptor 2B): pKi 5.167; gpcr
- KCNH2 (potassium voltage-gated channel subfamily H member 2): pIC50 5.96; ion channel
- L3MBTL1 (L3MBTL histone methyl-lysine binding protein 1): pIC50 4.39; unclassified
- L3MBTL3 (L3MBTL histone methyl-lysine binding protein 3): pIC50 4.38; unclassified
- MBTD1 (mbt domain containing 1): pIC50 4.47; unclassified
- SCN1A (sodium voltage-gated channel alpha subunit 1): pIC50 5; ion channel
- SCN2A (sodium voltage-gated channel alpha subunit 2): pIC50 5; ion channel
- SCN3A (sodium voltage-gated channel alpha subunit 3): pIC50 5; ion channel
- SLC6A2 (solute carrier family 6 member 2): pKd 5.842; transporter
- SLC6A3 (solute carrier family 6 member 3): pKd 5.975; transporter
- SLC6A4 (solute carrier family 6 member 4): pKd 7.818; transporter
